# PMC3145766-pone.0022856.s007.xlsx-Down-reg-overrep-bp-BINGO-Unnamed 212

Organism: Homo sapiens
Source: Enrichr library Rummagene signatures
Set type: gene sets mined from supplementary tables of open-access papers
Resource: https://rummagene.com/

Labelled down (10):
- TEF (TEF transcription factor, PAR bZIP family member)
- SORD (sorbitol dehydrogenase)
- METTL13 (methyltransferase 13, eEF1A N-terminus and K55)
- LAMB1 (laminin subunit beta 1)
- L1TD1 (LINE1 type transposase domain containing 1)
- CDH11 (cadherin 11)
- DSCC1 (DNA replication and sister chromatid cohesion 1)
- SYNGR1 (synaptogyrin 1)
- FILIP1 (filamin A interacting protein 1)
- RRS1 (regulator of ribosome synthesis 1)

Study: PMC3145766
